Relations of Homo sapiens TCEAL9 in curated interaction databases, through Pathway Commons

TCEAL9 interacts with AP3M2 (BioGRID) [PMID 33961781]; ARMC8 (BioGRID) [PMID 29911972, 33961781]; CARS2 (BioGRID) [PMID 33961781]; CRIPTO (BioGRID) [PMID 26186194]; DCAF15 (BioGRID) [PMID 31452512]; DIRAS1 (BioGRID) [PMID 33961781]; ENTR1 (BioGRID) [PMID 17353931]; GDF15 (BioGRID) [PMID 33961781]; GID4 (BioGRID) [PMID 33961781]; GID8 (BioGRID) [PMID 33961781]; INSL6 (IntAct/BioGRID) [PMID 28514442, 33961781]; KDELR1 (IntAct/BioGRID) [PMID 17353931]; KLHL42 (BioGRID) [PMID 33961781]; KRBA1 (IntAct/BioGRID) [PMID 28514442, 33961781]; MAEA (BioGRID) [PMID 33961781]; MKLN1 (BioGRID) [PMID 33961781]; MYSM1 (BioGRID) [PMID 33961781]; PIP (IntAct) [PMID 17353931]; PLEKHA6 (BioGRID) [PMID 33961781]; PRPF40A (BioGRID/HPRD) [PMID 9171351]; RANBP10 (BioGRID) [PMID 33961781]; RANBP9 (BioGRID) [PMID 33961781]; RMND5A (IntAct/BioGRID) [PMID 26186194, 28514442, 33961781]; RPL31 (IntAct/BioGRID) [PMID 17353931]; SNAPC4 (BioGRID) [PMID 33961781].
TCEAL9 interacts with SOD2 (IntAct) [PMID 20195357]; TBC1D2 (BioGRID) [PMID 33961781]; USP11 (IntAct/BioGRID) [PMID 17353931]; USP4 (BioGRID) [PMID 33961781]; ZMYND19 (BioGRID) [PMID 33961781].